Organism: Sus scrofa
Source: Gene Ontology annotations
Aspect: biological process
Evidence codes: IEA electronic annotation

Genes annotated directly (1):
- LAG3 (lymphocyte activating 3): involved in, IEA

GO term: plasmacytoid dendritic cell activation
A change in the morphology or behavior of a plasmacytoid dendritic cell resulting from exposure to an activating factor such as a cellular or soluble ligand.
Identifier: GO:0002270
Parent terms: is a leukocyte activation
